Gene list: lung
Species: Homo sapiens
Database: Enrichr library Tissue Protein Expression from ProteomicsDB
Set type: proteins with high abundance in a cell line or tissue by mass spectrometry
Resource: https://www.proteomicsdb.org/

Genes (301):
TTPA, ZNF316, ADAM20, PAQR8, ZBTB34, CYP2J2, CYP3A4, SLC25A16, ZFP64, TCEANC2, WDR17, SCMH1, CIDEB, CDC20, TGM5, RNF34, ZNF280A, GRAMD2A, SLC38A3, CERKL, AADAT, KLHL24, LRR1, CCDC17, ATAD3C,
ZNF24, PDE6B, SCN3B, ZNF623, SLC25A43, AGXT, ANKRD52, FBXL6, PCMTD2, CPNE7, R3HDML, AMZ1, NUFIP1, ANKRD42, ACSM2B, RPF1, OR56B4, GJA4, ZNF224, ZNF768, CHEK1, TMEM212, ROS1, SMG5, ZNF771,
ZNF92, FBXO16, GABRB3, TFR2, FMO4, DIXDC1, DHH, ATG4D, TUSC1, CHKA, CYP2C8, RHBG, ZNHIT3, CYP2C19, ATAD3B, TMTC2, GRP, LHCGR, ST7, SMAD6, BCO2, POU5F1, KBTBD12, ABCC11, AGXT2,
GTPBP2, CYYR1, FBXW8, TMEM53, IFT54, SLC9A7, PATZ1, NEU4, TMEM220, IFT70A, YBEY, SLC22A7, ATXN3L, ARHGAP39, TRIM44, DGKE, SRD5A2, MAP3K11, ZNF277, POTEA, ENOX2, CAMK2N2, COL5A1-AS1, CBX2, PEX26,
STAC, DHX33, DDX51, OR7G3, ZNF16, ZNF668, G6PC1, USP49, SACK1D, ASXL2, SGK1, ANO2, DAO, TMEM237, ACMSD, MIB2, CYP2E1, TAF1B, CFAP65, CYP4A11, ABCA10, DPPA4, ANAPC11, SLC25A33, THUMPD2,
ASGR1, MUCL3, CDC40, SLCO1B1, CYP2B6, DTWD2, AGMO, LDOC1, UPB1, KLF13, GSC, CFAP20DC, KRT81, UGT1A9, KLHL14, VANGL1, SDS, ZNF365, LRRC36, APOL4, APOBEC3F, NUDT7, RPP25, ZHX1, GOLGA7B,
AURKB, MARK1, SLC38A4, TMCO5B, INO80B, MRPS18C, ACSM5, DRGX, PKD1L2, TAS2R60, SULT1E1, CHADL, ZBTB11, UGT2B10, PEX11A, PNMA3, PLA2G12B, LINC01551, ZNF195, TIPE1, CYP1A2, BAAT, IFT52, IFRD1, POLN,
CYP8B1, ACAP3, MON1A, SYCE1, TSPYL1, GINS3, FEM1B, ETS2, CDCA8, SEMA5B, TMEM82, LRRC27, ASPG, TDH, MT1G, SS18L2, MCOLN3, SLC43A1, ZNF593, LIME1, CACNA1H, CENPQ, PTTG1, GCKR, CLSPN,
ALAS1, DNAJC16, KCNIP2, MDFI, UNC13A, TMEM126B, PCDHAC2, BTBD17, ZCCHC9, SLC50A1, BATF, CYP2A6, ATOH1, SULT4A1, CEP192, CYP4F2, KRT74, CLCNKB, LENG8, GRB7, PDILT, AGBL2, UGT1A1, EZH1, EPHX3,
UGT1A4, ZNF629, FAM111B, SLCO1B3, TLCD4, LRRC8D, MYO16, FIZ1, TNK2, SLC8A2, ASTE1, TRIM67, ZNF286A, PDZRN3, FOXN3, ZNF837, ZCCHC17, TAT, ENTPD8, ECT2, SPATC1, DIO1, DCC, TMEM238, CYP2C9,
GRM5, TMEM186, TMEM39A, SYN3, UGT2B4, AKR7L, KLHL38, BRSK2, AURKA, MYSM1, DMGDH, CETN3, UGT1A3, FBXO28, RDH5, A1CF, ZNF142, HAO1, SLC25A18, KCNH4, KATNIP, CA5A, MT1H, TEDC1, TMCC1,
LINC00597, SLC35D1, PIGL, DDX43, SLC25A17, SHCBP1L, IDO2, GAS2, CDKL1, FAR2, MTFMT, RECQL4, TBC1D30, GLB1L2, MAPK4, METTL8, PAX1, ZBTB24, RBM23, GLS2, SPIRE1, METTL21C, CTAGE9, AEBP2, SLCO1B7,
RDH16
